ATF2 (Homo sapiens): relations recorded in curated interaction databases (part 1 of 2)

ATF2 interacts with AAMP (BIND) [PMID 15546613]; ABHD2 (BIND) [PMID 15546613]; ACADVL (IntAct/BioGRID) [PMID 22304920]; ACD (BIND) [PMID 15546613]; ACR (BIND) [PMID 15546613]; ACTN1 (IntAct/BioGRID) [PMID 22304920]; ADAMTS6 (BIND) [PMID 15546613]; ADCY1 (BIND) [PMID 15546613]; ADIPOQ (BIND) [PMID 15546613]; AEN (BIND) [PMID 15546613]; AFG1L (BIND) [PMID 15546613]; AHCY (IntAct/BioGRID) [PMID 22304920]; AHNAK (IntAct/BioGRID) [PMID 22304920]; AHSG (IntAct/BioGRID) [PMID 22304920]; AKAP12 (BIND) [PMID 15546613]; AKT1 (BIND) [PMID 15546613]; AKT1S1 (BIND) [PMID 15546613]; ALDH8A1 (BIND) [PMID 15546613]; ALDOA (IntAct/BioGRID) [PMID 22304920]; ALOX5AP (BIND) [PMID 15546613]; AMELX (BIND) [PMID 15546613]; ANXA1 (IntAct/BioGRID) [PMID 22304920]; ANXA3 (IntAct/BioGRID) [PMID 22304920]; ANXA5 (IntAct/BioGRID) [PMID 22304920]; AP1B1 (BIND) [PMID 15546613].
ATF2 interacts with APC (BIND) [PMID 15546613]; APEX1 (BioGRID) [PMID 28986522]; APMAP (IntAct/BioGRID) [PMID 22304920]; APOA1 (BIND) [PMID 15546613]; APP (BioGRID) [PMID 21832049]; AR (BIND/IntAct/BioGRID/HPRD) [PMID 9920921, 11518798, 15546613, 33640491]; ARF1 (IntAct/BioGRID) [PMID 22304920]; ARF4 (IntAct/BioGRID) [PMID 22304920]; ARHGAP11A (BIND) [PMID 15546613]; ARHGAP22 (IntAct/BioGRID) [PMID 28514442]; ARHGAP4 (BIND) [PMID 15546613]; ARHGEF19 (BIND) [PMID 15546613]; ARHGEF39 (BIND) [PMID 15546613]; ARHGEF5 (BIND) [PMID 15546613]; ARIH1 (IntAct/BioGRID) [PMID 28514442, 33961781]; ARK2N (IntAct/BioGRID) [PMID 28514442, 33961781]; ARNT2 (BIND) [PMID 15546613]; ARPC4 (BIND) [PMID 15546613]; ASCC2 (BIND) [PMID 15546613]; ASIC2 (BIND) [PMID 15546613]; ASIC4 (BIND) [PMID 15546613]; ASNS (BIND) [PMID 15546613]; ATF1 (IntAct/BioGRID) [PMID 25609649, 26344197, 31964530]; ATF3 (BIND/IntAct/BioGRID) [PMID 12805554, 20102225, 20211142, 23661758]; ATF4 (IntAct/BioGRID) [PMID 23661758].
ATF2 interacts with ATF7 (BIND/IntAct/BioGRID/HPRD) [PMID 12805554, 20102225, 28514442, 33961781]; ATM (BIND/BioGRID) [PMID 15546613, 15916964, 18397884]; ATP1A1 (IntAct/BioGRID) [PMID 22304920]; ATP1B1 (BIND) [PMID 15546613]; ATP2A2 (IntAct/BioGRID) [PMID 22304920]; ATP2A3 (IntAct/BioGRID) [PMID 22304920]; ATP5F1B (IntAct/BioGRID) [PMID 22304920]; ATP5F1C (IntAct) [PMID 20195357]; ATP5PO (IntAct/BioGRID) [PMID 22304920]; ATP6AP1 (BIND) [PMID 15546613]; AURKB (BIND) [PMID 15546613]; BACH1 (BIND/IntAct/BioGRID) [PMID 12805554, 20102225, 23661758, 33961781]; BACH2 (BioGRID) [PMID 33961781]; BANP (IntAct/BioGRID) [PMID 32296183]; BASP1 (IntAct/BioGRID) [PMID 22304920]; BATF (BIND/IntAct/BioGRID) [PMID 12805554, 23661758]; BATF3 (BIND/IntAct/BioGRID) [PMID 12805554, 20102225, 23661758, 28514442, 33961781]; BAX (BIND) [PMID 15546613]; BBC3 (BIND) [PMID 15546613]; BCAP31 (IntAct/BioGRID) [PMID 22304920]; BCCIP (BIND) [PMID 15546613]; BCL2 (BIND) [PMID 15546613]; BCL2L11 (BIND) [PMID 15546613]; BGLAP (BIND) [PMID 15546613]; BID (BIND) [PMID 15546613].
ATF2 interacts with BIK (BIND) [PMID 15546613]; BIRC2 (BIND) [PMID 15546613]; BIRC3 (BIND) [PMID 15546613]; BIRC5 (BIND) [PMID 15546613]; BLVRB (BIND) [PMID 15546613]; BMP15 (BIND) [PMID 15546613]; BNIP1 (BIND) [PMID 15546613]; BPIFB4 (BIND) [PMID 15546613]; BRCC3 (BIND) [PMID 15546613]; BRD2 (BIND) [PMID 15546613]; BRD8 (BIND) [PMID 15546613]; BRINP2 (BIND) [PMID 15546613]; BSG (IntAct/BioGRID) [PMID 22304920]; BTRC (BIND) [PMID 15546613]; C15orf40 (BIND) [PMID 15546613]; C1QTNF2 (BIND) [PMID 15546613]; C1orf35 (BIND) [PMID 15546613]; C20orf141 (BIND) [PMID 15546613]; CACFD1 (BIND) [PMID 15546613]; CACNB3 (BIND) [PMID 15546613]; CAGE1 (BIND) [PMID 15546613]; CALM2 (IntAct) [PMID 22304920]; CALR (IntAct/BioGRID) [PMID 22304920]; CALU (IntAct/BioGRID) [PMID 22304920]; CAMK2A (BIND) [PMID 15546613].
ATF2 interacts with CANX (IntAct/BioGRID) [PMID 22304920]; CAP1 (IntAct/BioGRID) [PMID 22304920]; CAV1 (BIND) [PMID 15546613]; CAV2 (BIND) [PMID 15546613]; CCDC14 (BIND) [PMID 15546613]; CCDC6 (BioGRID) [PMID 20498639]; CCL2 (BIND) [PMID 15546613]; CCL27 (BIND) [PMID 15546613]; CCN2 (BIND) [PMID 15546613]; CCNA2 (BIND) [PMID 15546613]; CCNB1 (BIND) [PMID 15546613]; CCND1 (BIND/BioGRID) [PMID 10066798, 15546613]; CCND2 (BIND) [PMID 15546613]; CCNO (BIND) [PMID 15546613]; CCT2 (IntAct/BioGRID) [PMID 22304920]; CCT3 (IntAct/BioGRID) [PMID 22304920]; CCT4 (IntAct/BioGRID) [PMID 22304920]; CCT5 (IntAct/BioGRID) [PMID 22304920]; CD209 (BIND) [PMID 15546613]; CD44 (IntAct/BioGRID) [PMID 22304920]; CD82 (BIND) [PMID 15546613]; CDC14B (BIND) [PMID 15546613]; CDC20 (BIND) [PMID 15546613]; CDC27 (BIND) [PMID 15546613]; CDC42EP5 (BIND) [PMID 15546613].
ATF2 interacts with CDC6 (BIND) [PMID 15546613]; CDCA3 (BIND) [PMID 15546613]; CDH1 (BIND) [PMID 15546613]; CDH13 (BIND) [PMID 15546613]; CDK1 (BIND) [PMID 15546613]; CDK14 (BIND) [PMID 15546613]; CDK4 (BIND) [PMID 15546613]; CDK7 (BIND) [PMID 15546613]; CDKN1A (BIND) [PMID 15546613]; CDKN1B (BIND) [PMID 15546613]; CDKN2A (BIND) [PMID 15546613]; CEBPA (BioGRID/HPRD) [PMID 9139739, 14734562]; CEBPB (BIND/BioGRID/HPRD) [PMID 9139739, 15546613, 16303757]; CEBPG (BIND/IntAct/BioGRID/HPRD) [PMID 12805554, 20102225, 23661758, 33961781]; CEL (BIND) [PMID 15546613]; CELSR1 (BIND) [PMID 15546613]; CENPE (BIND) [PMID 15546613]; CENPN (BIND) [PMID 15546613]; CENPQ (IntAct/BioGRID) [PMID 32296183, 33961781]; CEP250 (BIND) [PMID 15546613]; CFL1 (IntAct/BioGRID) [PMID 22304920]; CGAS (BIND) [PMID 15546613]; CHCHD2 (BioGRID) [PMID 33961781]; CHMP1B (BIND) [PMID 15546613]; CITED1 (BIND/IntAct) [PMID 10327051, 15546613].
ATF2 interacts with CITED2 (BIND) [PMID 15546613]; CKS2 (BIND) [PMID 15546613]; CLASP2 (BIND) [PMID 15546613]; CLDN12 (BIND) [PMID 15546613]; CLIC1 (IntAct/BioGRID) [PMID 22304920]; CLN5 (BIND) [PMID 15546613]; CLU (BIND) [PMID 15546613]; CNGB3 (BIND) [PMID 15546613]; CNOT3 (BIND) [PMID 15546613]; CNOT4 (BIND) [PMID 15546613]; CNR1 (BIND) [PMID 15546613]; CNTNAP2 (BIND) [PMID 15546613]; COLGALT1 (IntAct/BioGRID) [PMID 22304920]; COP1 (BIND) [PMID 15546613]; COPZ2 (BIND) [PMID 15546613]; COX5B (BIND) [PMID 15546613]; CPNE1 (BIND) [PMID 15546613]; CRAT (BIND) [PMID 15546613]; CREB1 (BIND/BioGRID) [PMID 15546613, 26344197]; CREB5 (BIND/IntAct/BioGRID/HPRD) [PMID 8440710, 12805554, 26186194, 28514442, 33961781]; CREBBP (BioGRID/HPRD) [PMID 9659924, 9786917, 10327051, 11564156, 16303757, 17296604 and 1 more]; CRIP1 (BIND) [PMID 15546613]; CS (IntAct/BioGRID) [PMID 22304920]; CSF2 (BIND) [PMID 15546613]; CSNK1E (BIND) [PMID 15546613].
ATF2 interacts with CSNK2A1 (BIND/BioGRID/HPRD) [PMID 9685505, 15546613]; CSNK2A2 (HPRD) [PMID 9685505]; CSRP1 (BIND) [PMID 15546613]; CSTF3 (BIND) [PMID 15546613]; CTAG1B (BIND) [PMID 15546613]; CTDSPL (BIND) [PMID 15546613]; CTF1 (BIND) [PMID 15546613]; CTNNB1 (IntAct/BioGRID) [PMID 22304920]; CTNND1 (IntAct/BioGRID) [PMID 22304920]; CTSD (BIND) [PMID 15546613]; CTTN (IntAct/BioGRID) [PMID 22304920]; CUL3 (BioGRID) [PMID 18397884]; CXCL10 (BIND) [PMID 15546613]; CXCL8 (BIND) [PMID 15546613]; CYB5R3 (BIND) [PMID 15546613]; CYC1 (IntAct/BioGRID) [PMID 22304920]; CYCS (IntAct) [PMID 22304920]; CYP19A1 (BIND) [PMID 15546613]; CYP1A1 (BIND) [PMID 15546613]; CYP24A1 (BIND) [PMID 15546613]; CYP4A11 (BIND) [PMID 15546613]; CYTH2 (BIND) [PMID 15546613]; DAPK1 (BIND) [PMID 15546613]; DAZ1 (BIND) [PMID 15546613]; DCN (BIND) [PMID 15546613].
ATF2 interacts with DDB2 (BIND) [PMID 15546613]; DDIT3 (BIND/IntAct/BioGRID) [PMID 12805554, 20102225, 23661758]; DDOST (IntAct/BioGRID) [PMID 22304920]; DDX11 (BIND) [PMID 15546613]; DDX18 (BIND) [PMID 15546613]; DDX39B (IntAct/BioGRID) [PMID 22304920]; DDX3X (BIND) [PMID 15546613]; DDX3Y (BIND) [PMID 15546613]; DECR2 (BIND) [PMID 15546613]; DEPDC5 (BIND) [PMID 15546613]; DES (IntAct) [PMID 22304920]; DHX8 (BIND) [PMID 15546613]; DKC1 (BIND) [PMID 15546613]; DLD (IntAct/BioGRID) [PMID 22304920]; DLG2 (BIND) [PMID 15546613]; DLGAP5 (BIND) [PMID 15546613]; DMC1 (BIND) [PMID 15546613]; DNALI1 (BIND) [PMID 15546613]; DNASE1L1 (BIND) [PMID 15546613]; DNMT3L (BioGRID) [PMID 24952347]; DOLK (BIND) [PMID 15546613]; DOLPP1 (BIND) [PMID 15546613]; DPP8 (IntAct/BioGRID) [PMID 28514442, 33961781]; DPP9 (BIND) [PMID 15546613]; DUSP1 (BIND) [PMID 15546613].
ATF2 interacts with E2F2 (BIND) [PMID 15546613]; EBAG9 (BIND) [PMID 15546613]; EBNA1BP2 (BIND) [PMID 15546613]; EDF1 (HPRD) [PMID 10567391]; EED (IntAct) [PMID 22439931]; EEF1A1 (BIND) [PMID 15546613]; EEF1D (IntAct) [PMID 22304920]; EEF2 (IntAct/BioGRID) [PMID 22304920]; EGR1 (BIND) [PMID 15546613]; EGR2 (BIND) [PMID 15546613]; EHD1 (BIND) [PMID 15546613]; EHD3 (BIND) [PMID 15546613]; EIF4ENIF1 (BIND) [PMID 15546613]; EIF5A (IntAct/BioGRID) [PMID 22304920]; EIF6 (BIND) [PMID 15546613]; ELK1 (BIND) [PMID 15546613]; ELN (BIND) [PMID 15546613]; EMC4 (BIND) [PMID 15546613]; EMD (BIND) [PMID 15546613]; EMILIN2 (BIND) [PMID 15546613]; ENO1 (IntAct/BioGRID) [PMID 22304920]; ENO2 (BIND) [PMID 15546613]; ENPP2 (BIND) [PMID 15546613]; EP300 (BIND/IntAct/BioGRID/HPRD) [PMID 10327051, 15546613, 24069158]; EPAS1 (BIND) [PMID 15546613].
ATF2 interacts with EPHA3 (BIND) [PMID 15546613]; ERBB2 (BIND) [PMID 15546613]; ERC1 (BIND) [PMID 15546613]; ERCC1 (BIND) [PMID 15546613]; ERCC2 (BIND) [PMID 15546613]; ERCC3 (BIND) [PMID 15546613]; ERCC8 (BIND) [PMID 15546613]; ERGIC3 (BIND) [PMID 15546613]; ERO1A (BIND/IntAct/BioGRID) [PMID 15546613, 22304920]; ERP29 (IntAct/BioGRID) [PMID 22304920]; ERVW-1 (BIND) [PMID 15546613]; ETS1 (BioGRID) [PMID 7774816]; EXOSC8 (IntAct/BioGRID) [PMID 25416956]; EXT1 (BIND) [PMID 15546613]; EZH2 (IntAct) [PMID 22439931]; EZR (BIND) [PMID 15546613]; F7 (BIND) [PMID 15546613]; FAAH (BIND) [PMID 15546613]; FAM234A (BIND) [PMID 15546613]; FAM3A (BIND) [PMID 15546613]; FAS (BIND) [PMID 15546613]; FASLG (BIND) [PMID 15546613]; FBXO32 (BioGRID) [PMID 34272480]; FBXO7 (BIND) [PMID 15546613]; FBXO8 (BIND) [PMID 15546613].
ATF2 interacts with FGF1 (BIND) [PMID 15546613]; FGF2 (BIND) [PMID 15546613]; FGF4 (BIND) [PMID 15546613]; FGFR1 (BIND) [PMID 15546613]; FGFR4 (BIND) [PMID 15546613]; FH (IntAct/BioGRID) [PMID 22304920]; FHIT (BIND) [PMID 15546613]; FLI1 (BIND) [PMID 15546613]; FLNA (BIND) [PMID 15546613]; FLRT1 (BIND) [PMID 15546613]; FOS (BIND/IntAct/BioGRID/HPRD) [PMID 1827203, 1828107, 9671405, 12805554, 15546613, 20102225 and 8 more]; FOSB (BIND/IntAct/BioGRID) [PMID 12805554, 15546613, 32296183, 33961781]; FOSL1 (BIND/IntAct/BioGRID) [PMID 12805554, 15546613, 23661758, 33961781]; FOSL2 (BIND/IntAct/BioGRID) [PMID 12805554, 20102225, 26186194, 28514442, 32296183, 33961781]; FOXD1 (BIND) [PMID 15546613]; FOXN3 (BIND) [PMID 15546613]; FOXO3 (BIND) [PMID 15546613]; FOXP4 (BIND) [PMID 15546613]; FSCN1 (IntAct/BioGRID) [PMID 22304920]; FST (BIND) [PMID 15546613]; FUBP1 (IntAct/BioGRID) [PMID 22304920]; FUT3 (BIND) [PMID 15546613]; FZD1 (BIND) [PMID 15546613]; FZD8 (BIND) [PMID 15546613]; G6PD (BIND) [PMID 15546613].
ATF2 interacts with GADD45G (BIND) [PMID 15546613]; GAL (BIND) [PMID 15546613]; GAL3ST1 (BIND) [PMID 15546613]; GALNT10 (BIND) [PMID 15546613]; GALNT11 (BIND) [PMID 15546613]; GANAB (IntAct/BioGRID) [PMID 22304920]; GAP43 (BIND) [PMID 15546613]; GAPDH (BIND/IntAct/BioGRID) [PMID 15546613, 22304920]; GBGT1 (BIND) [PMID 15546613]; GCC1 (BIND) [PMID 15546613]; GDF15 (BIND) [PMID 15546613]; GDI1 (BIND) [PMID 15546613]; GGNBP2 (BIND) [PMID 15546613]; GIPC1 (BIND) [PMID 15546613]; GJA1 (BIND) [PMID 15546613]; GJB1 (BIND) [PMID 15546613]; GLRX (BIND) [PMID 15546613]; GLS (IntAct/BioGRID) [PMID 22304920]; GLUD2 (IntAct/BioGRID) [PMID 22304920]; GMPPA (BIND) [PMID 15546613]; GNB2 (IntAct/BioGRID) [PMID 22304920]; GPI (BIND) [PMID 15546613]; GPS1 (BIND) [PMID 15546613]; GRIA3 (BIND) [PMID 15546613]; GRID1 (BIND) [PMID 15546613].
ATF2 interacts with GRPEL1 (IntAct/BioGRID) [PMID 22304920]; GSG1 (BIND) [PMID 15546613]; GSTP1 (BIND/IntAct/BioGRID) [PMID 15546613, 22304920]; GTF2E2 (BIND) [PMID 15546613]; GTF2F2 (HPRD) [PMID 8628277]; GTF2H1 (BIND) [PMID 15546613]; GYPC (BIND) [PMID 15546613]; H2AC20 (BIND) [PMID 15546613]; H2AC25 (BIND) [PMID 15546613]; H2AC6 (BIND) [PMID 15546613]; H2AX (BioGRID) [PMID 18397884]; H2BC11 (BIND) [PMID 15546613]; H2BC13 (BIND) [PMID 15546613]; H2BC21 (HPRD) [PMID 10821277]; H4C1 (BioGRID) [PMID 30804502]; H4C11 (BioGRID) [PMID 30804502]; H4C12 (BioGRID) [PMID 30804502]; H4C13 (BioGRID) [PMID 30804502]; H4C14 (BioGRID) [PMID 30804502]; H4C15 (BioGRID) [PMID 30804502]; H4C16 (BioGRID) [PMID 30804502]; H4C2 (BioGRID) [PMID 30804502]; H4C3 (BioGRID) [PMID 30804502]; H4C4 (BioGRID) [PMID 30804502]; H4C5 (BioGRID) [PMID 30804502].
ATF2 interacts with H4C6 (BioGRID) [PMID 30804502]; H4C8 (BioGRID) [PMID 30804502]; H4C9 (BioGRID) [PMID 30804502]; HADHA (IntAct/BioGRID) [PMID 22304920]; HADHB (IntAct/BioGRID) [PMID 22304920]; HAVCR1 (BIND) [PMID 15546613]; HBA1 (IntAct) [PMID 22304920]; HBA2 (IntAct) [PMID 22304920]; HBB (BIND) [PMID 15546613]; HBE1 (BIND) [PMID 15546613]; HDAC1 (IntAct) [PMID 22439931]; HDAC3 (BIND) [PMID 15546613]; HDAC4 (IntAct/BioGRID) [PMID 20116378]; HDAC7 (BIND) [PMID 15546613]; HERPUD1 (BIND) [PMID 15546613]; HESX1 (BIND) [PMID 15546613]; HEY1 (BIND) [PMID 15546613]; HIF1A (BIND) [PMID 15546613]; HIPK2 (BIND) [PMID 15546613]; HK1 (IntAct/BioGRID) [PMID 22304920]; HLA-A (BIND) [PMID 15546613]; HMGA1 (BioGRID/HPRD) [PMID 10357819]; HMGB3 (BIND) [PMID 15546613]; HMOX1 (BIND) [PMID 15546613]; HNF1A (BIND) [PMID 14988562].
ATF2 interacts with HNF4A (BIND) [PMID 14988562]; HNRNPH1 (IntAct/BioGRID) [PMID 22304920]; HOXA1 (BIND) [PMID 15546613]; HOXA10 (BIND) [PMID 15546613]; HOXA11 (BIND) [PMID 15546613]; HOXA13 (BIND) [PMID 15546613]; HOXA3 (BIND) [PMID 15546613]; HOXA5 (BIND) [PMID 15546613]; HOXA6 (BIND) [PMID 15546613]; HOXA7 (BIND) [PMID 15546613]; HOXA9 (BIND) [PMID 15546613]; HOXC10 (BIND) [PMID 15546613]; HOXC8 (BIND) [PMID 15546613]; HPSE2 (BIND) [PMID 15546613]; HS6ST3 (BIND) [PMID 15546613]; HSD17B7 (BIND) [PMID 15546613]; HSDL2 (BIND) [PMID 15546613]; HSP90AA1 (IntAct/BioGRID) [PMID 22304920]; HSP90AB1 (IntAct) [PMID 22304920]; HSP90B1 (IntAct/BioGRID) [PMID 22304920]; HSPB1 (IntAct/BioGRID) [PMID 22304920]; HSPD1 (IntAct/BioGRID) [PMID 22304920]; HSPE1 (IntAct/BioGRID) [PMID 22304920]; HSPH1 (IntAct/BioGRID) [PMID 22304920]; ICAM1 (BIND) [PMID 15546613].
ATF2 interacts with IDH3B (BIND) [PMID 15546613]; IER2 (BIND) [PMID 15546613]; IER5L (BIND) [PMID 15546613]; IFNW1 (BIND) [PMID 15546613]; IGF2 (BIND) [PMID 15546613]; IGF2-AS (BIND) [PMID 15546613]; IGFBP2 (BIND) [PMID 15546613]; IGFBP6 (BIND) [PMID 15546613]; IKBKG (BIND) [PMID 15546613]; IL11 (BIND) [PMID 15546613]; IL1B (BIND) [PMID 15546613]; IL3 (BIND) [PMID 15546613]; IL4 (BIND) [PMID 15546613]; IL5 (BIND) [PMID 15546613]; IL9 (BIND) [PMID 15546613]; IMMT (IntAct/BioGRID) [PMID 22304920]; ING1 (BIND) [PMID 15546613]; INSR (BIND) [PMID 15546613]; INSYN1 (BioGRID) [PMID 33961781]; IPO8 (BIND) [PMID 15546613]; IRAK1 (BIND) [PMID 15546613]; IRF1 (BIND) [PMID 15546613]; IRF2BP1 (IntAct/BioGRID) [PMID 18671972]; IRF3 (BIND) [PMID 15510218]; ITGA2 (IntAct/BioGRID) [PMID 22304920].
ATF2 interacts with ITGAX (BIND) [PMID 15546613]; ITGB1 (IntAct/BioGRID) [PMID 22304920]; ITGB3BP (BIND) [PMID 15546613]; ITGB4 (IntAct/BioGRID) [PMID 22304920]; ITPR3 (BIND) [PMID 15546613]; ITPRID2 (IntAct) [PMID 20195357]; JDP2 (IntAct/BioGRID/HPRD) [PMID 11231009, 18307971, 18396163, 18671972, 20211142]; JMJD1C (BIND) [PMID 15546613]; JPH2 (BIND) [PMID 15546613]; JUN (BIND/IntAct/BioGRID/HPRD) [PMID 1827203, 2320002, 8027667, 9445037, 9671405, 10207054 and 14 more]; JUNB (BIND/IntAct/BioGRID) [PMID 12805554, 15546613, 16511568, 20102225, 28514442, 33961781]; JUND (BIND/IntAct/BioGRID) [PMID 12805554, 15546613, 20102225, 28514442, 33961781]; KAT5 (BioGRID) [PMID 18397884]; KATNAL1 (BIND) [PMID 15546613]; KCNAB1 (BIND) [PMID 15546613]; KCNAB2 (BIND) [PMID 15546613]; KCNJ12 (BIND) [PMID 15546613]; KCNJ14 (BIND) [PMID 15546613]; KIFC3 (IntAct/BioGRID) [PMID 25416956, 32296183]; KLF5 (BIND) [PMID 15546613]; KLK3 (BIND) [PMID 15546613]; KRT18 (IntAct/BioGRID) [PMID 22304920]; KRT6B (BIND) [PMID 15546613]; KRT7 (IntAct/BioGRID) [PMID 22304920]; KRT8 (BIND/IntAct/BioGRID) [PMID 15546613, 22304920].
ATF2 interacts with LAMA3 (BIND) [PMID 15546613]; LAMA4 (BIND) [PMID 15546613]; LAPTM4A (BIND) [PMID 15546613]; LAS1L (BIND) [PMID 15546613]; LDHA (IntAct/BioGRID) [PMID 22304920]; LDHB (IntAct/BioGRID) [PMID 22304920]; LENG1 (BIND) [PMID 15546613]; LENG8 (BIND) [PMID 15546613]; LENG9 (BIND) [PMID 15546613]; LGALS8 (BIND) [PMID 15546613]; LHX4 (BIND) [PMID 15546613]; LHX8 (IntAct/BioGRID) [PMID 32296183]; LIG1 (BIND) [PMID 15546613]; LIMS1 (BIND) [PMID 15546613]; LINC02913 (BIND) [PMID 15546613]; LLGL2 (IntAct/BioGRID) [PMID 26496610]; LMNB2 (BIND) [PMID 15546613]; LMO1 (BIND) [PMID 15546613]; LMO7 (BIND) [PMID 15546613]; LRBA (BIND) [PMID 15546613]; LRP1B (BIND) [PMID 15546613]; LRRC17 (BIND) [PMID 15546613]; LSM5 (BIND) [PMID 15546613]; LTB4R2 (BIND) [PMID 15546613]; LTF (BIND) [PMID 15546613].